PMC7927886-2019 239970 BOUSSAID SUPPL TABS2.xlsx-GATA1 Targets - genesets-Unnamed 3 GATA1
Homo sapiens, Enrichr library Rummagene transcription factors

Study: PMC7927886
Set type: gene sets mined from supplementary tables of open-access papers
Resource: https://rummagene.com/

Genes (75):
TSPAN33 NAV2 BCL11A TMEM184A ACTN3 TMEM120B RGS11 GLIPR2 YPEL1 TUBB1 ICAM4 MBOAT2 TULP2 PDIA2 GYPA COA6 SOAT2 AP5S1 HEATR1 APPL2 DHRS11 SLC9A1 AMHR2 CDC42EP2 PLCG2
GPR146 ALAS2 MGARP ACP5 GYPE FLI1 ATP8A1 MKNK1 N4BP2L1 LGALS1 ABHD4 PSMF1 MTFP1 WIPI1 RPH3AL PREX1 FAM117A MCMBP TMEM140 PPP1R15A BTG2 ACHE CCDC88C CASP7 AKAP5
YPEL2 TUBB3 HAGH ARHGEF2 SLC52A3 CTSF UBE2L6 GYPB SLC46A3 ABCB10 ATCAY CRIP1 RHOF TMCC2 TMEM278 SLCO2B1 TMEM198 ARHGAP23 YPEL4 SLC4A1 IL4 TBC1D1 PLEKHO2 SPTB AQP8
